oligomeganephronia
Mus musculus, Alliance of Genome Resources disease annotations

A renal hypoplasia characterized by bilateral reduced kidney size with a marked decrease in the total number of nephrons.

Identifier: DOID:0111142
Synonyms: Oligomeganephronic renal hypoplasia
Parent terms: is a renal hypoplasia
Evidence codes: TAS traceable author statement

Associated genes (1):
- Bcl2 (B cell leukemia/lymphoma 2): implicated, TAS (Bcl2<tm1Dlo>) PMID:9794553
